# visceral mesoderm-endoderm interaction involved in midgut development

Organism: Mus musculus
Source: Gene Ontology annotations
Aspect: biological process
Evidence codes: IMP mutant phenotype

The process of cell-cell signaling between visceral mesoderm cells and endoderm cells that is involved in the differentiation of cells in the midgut.

Genes annotated directly (1):
- Foxl1 (forkhead box L1): acts upstream of or within, IMP PMID:9203584

Identifier: GO:0007495
Synonyms: visceral mesoderm/endoderm interaction
Parent terms: is a cell-cell signaling; part of midgut development
